# decreased dopamine level

Organism: Rattus norvegicus
Source: Rat Genome Database, Mammalian Phenotype annotations

less than the normal amount of this catecholamine neurotransmitter and neurohormone, derived from tyrosine and the precursor to norepinephrine and epinephrine; functions as a neurotransmitter in the brain and as a hormone to inhibit the release of prolactin from the anterior lobe of the pituitary

Genes whose perturbation gives this phenotype (1):
- Htt (huntingtin): PMID:12620967

Further genes annotated to more specific terms (1):
C3

Identifier: MP:0005643
Synonyms: reduced dopamine level
Parent terms: is a abnormal dopamine level
Child terms with annotated genes: decreased urine dopamine level (1)
